Organism: Homo sapiens
Source: miEAA, GO Annotations indirect mature

microRNAs (461):
hsa-miR-484, hsa-miR-185-3p, hsa-miR-524-5p, hsa-miR-548o-5p, hsa-miR-4775, hsa-miR-6781-5p, hsa-miR-647, hsa-miR-7152-5p, hsa-miR-3116, hsa-miR-8061, hsa-miR-362-3p, hsa-miR-6770-5p, hsa-miR-657, hsa-miR-551b-5p, hsa-miR-548am-5p, hsa-miR-6885-3p, hsa-miR-6873-3p, hsa-miR-335-5p, hsa-miR-6513-3p, hsa-miR-1827, hsa-miR-6729-5p, hsa-miR-3929, hsa-miR-1262, hsa-miR-548a-5p, hsa-miR-4674,
hsa-miR-34a-3p, hsa-miR-20b-5p, hsa-miR-6724-5p, hsa-miR-194-5p, hsa-miR-6869-3p, hsa-miR-4437, hsa-miR-454-3p, hsa-miR-320b, hsa-miR-6762-5p, hsa-miR-935, hsa-miR-7159-3p, hsa-miR-222-3p, hsa-miR-6799-5p, hsa-miR-6883-5p, hsa-miR-6500-3p, hsa-miR-4486, hsa-miR-548e-5p, hsa-miR-373-5p, hsa-miR-4766-5p, hsa-miR-3910, hsa-miR-6780a-5p, hsa-miR-548v, hsa-miR-5590-3p, hsa-miR-802, hsa-miR-769-5p,
hsa-miR-605-3p, hsa-miR-6808-5p, hsa-miR-6817-3p, hsa-miR-6792-3p, hsa-miR-6734-3p, hsa-miR-22-3p, hsa-miR-604, hsa-miR-7108-3p, hsa-miR-4743-5p, hsa-miR-939-3p, hsa-miR-6089, hsa-miR-210-3p, hsa-miR-5582-5p, hsa-miR-221-3p, hsa-miR-4483, hsa-miR-26b-5p, hsa-miR-1284, hsa-miR-4435, hsa-miR-4476, hsa-miR-106a-5p, hsa-miR-3928-5p, hsa-miR-1292-3p, hsa-miR-301a-3p, hsa-miR-4467, hsa-miR-6788-5p,
hsa-miR-6852-5p, hsa-miR-671-5p, hsa-miR-659-5p, hsa-miR-4701-3p, hsa-miR-548w, hsa-miR-4721, hsa-miR-378a-3p, hsa-miR-1909-3p, hsa-miR-30c-2-3p, hsa-miR-30d-5p, hsa-miR-4707-3p, hsa-miR-8063, hsa-miR-186-5p, hsa-miR-4728-5p, hsa-miR-30c-5p, hsa-miR-940, hsa-miR-4751, hsa-miR-7110-3p, hsa-miR-6831-3p, hsa-miR-5589-5p, hsa-miR-4772-3p, hsa-miR-4490, hsa-miR-100-3p, hsa-miR-6849-3p, hsa-miR-4440,
hsa-miR-29a-5p, hsa-miR-1266-5p, hsa-miR-7156-3p, hsa-miR-148b-3p, hsa-miR-4646-5p, hsa-miR-3191-5p, hsa-miR-6838-5p, hsa-miR-99a-5p, hsa-miR-548aq-5p, hsa-miR-6773-5p, hsa-miR-4797-3p, hsa-miR-6516-5p, hsa-miR-30b-5p, hsa-miR-195-5p, hsa-miR-4789-3p, hsa-miR-6076, hsa-miR-548c-5p, hsa-miR-1228-3p, hsa-miR-423-5p, hsa-miR-4666a-5p, hsa-miR-513a-3p, hsa-miR-193a-3p, hsa-miR-5694, hsa-miR-6783-3p, hsa-miR-483-5p,
hsa-miR-548ar-5p, hsa-miR-6742-5p, hsa-miR-19a-3p, hsa-miR-1205, hsa-miR-501-5p, hsa-miR-1180-3p, hsa-miR-539-5p, hsa-miR-548f-3p, hsa-miR-6762-3p, hsa-miR-1913, hsa-miR-7151-3p, hsa-miR-519a-3p, hsa-miR-548bb-5p, hsa-miR-548d-5p, hsa-miR-6506-5p, hsa-miR-4768-5p, hsa-miR-616-5p, hsa-miR-302c-5p, hsa-miR-766-3p, hsa-miR-455-3p, hsa-miR-1304-3p, hsa-miR-3064-3p, hsa-miR-5582-3p, hsa-miR-4498, hsa-miR-374b-5p,
hsa-miR-5193, hsa-miR-6785-5p, hsa-miR-509-5p, hsa-miR-7703, hsa-miR-181a-5p, hsa-miR-548a-3p, hsa-miR-4477b, hsa-miR-7855-5p, hsa-miR-6761-5p, hsa-miR-661, hsa-miR-181b-5p, hsa-miR-3192-5p, hsa-miR-4422, hsa-miR-1273h-5p, hsa-miR-4295, hsa-miR-5680, hsa-miR-296-3p, hsa-miR-6824-3p, hsa-miR-548l, hsa-miR-216a-5p, hsa-miR-4763-3p, hsa-miR-4698, hsa-miR-548ae-5p, hsa-miR-3648, hsa-miR-486-3p,
hsa-miR-6884-5p, hsa-miR-548as-5p, hsa-miR-5587-5p, hsa-miR-4667-3p, hsa-miR-508-5p, hsa-miR-3663-5p, hsa-miR-485-5p, hsa-miR-6809-3p, hsa-miR-7153-3p, hsa-miR-6830-5p, hsa-miR-3184-5p, hsa-miR-548h-5p, hsa-miR-149-3p, hsa-miR-762, hsa-miR-559, hsa-miR-1278, hsa-miR-363-5p, hsa-miR-6881-5p, hsa-miR-627-5p, hsa-let-7a-5p, hsa-miR-15b-5p, hsa-miR-342-5p, hsa-miR-1293, hsa-miR-30c-1-3p, hsa-miR-4505,
hsa-miR-548s, hsa-miR-548ad-5p, hsa-miR-548ar-3p, hsa-miR-329-5p, hsa-miR-545-5p, hsa-miR-497-5p, hsa-miR-125a-5p, hsa-miR-4705, hsa-miR-4293, hsa-miR-548au-5p, hsa-miR-1207-5p, hsa-miR-1226-5p, hsa-miR-548ak, hsa-miR-3144-5p, hsa-miR-3065-5p, hsa-miR-6758-5p, hsa-miR-6756-5p, hsa-miR-15a-5p, hsa-miR-4272, hsa-miR-30a-3p, hsa-miR-4446-5p, hsa-miR-6807-5p, hsa-miR-7106-5p, hsa-miR-6736-5p, hsa-miR-888-5p,
hsa-miR-4429, hsa-miR-593-3p, hsa-miR-4418, hsa-miR-888-3p, hsa-miR-500b-5p, hsa-miR-4480, hsa-miR-30a-5p, hsa-miR-421, hsa-miR-4804-3p, hsa-miR-6893-5p, hsa-miR-4478, hsa-miR-3689c, hsa-miR-6845-3p, hsa-miR-519d-3p, hsa-miR-6776-5p, hsa-miR-653-3p, hsa-miR-6825-5p, hsa-miR-3163, hsa-miR-3714, hsa-miR-1288-5p, hsa-miR-558, hsa-miR-548m, hsa-miR-17-3p, hsa-miR-6801-5p, hsa-miR-1253,
hsa-miR-4724-3p, hsa-miR-4659a-3p, hsa-miR-6888-5p, hsa-miR-193b-5p, hsa-miR-3614-5p, hsa-miR-493-5p, hsa-miR-6798-5p, hsa-miR-1199-3p, hsa-miR-520d-5p, hsa-miR-29c-3p, hsa-miR-548j-5p, hsa-miR-548az-3p, hsa-miR-4487, hsa-miR-377-5p, hsa-miR-4701-5p, hsa-miR-4442, hsa-miR-6742-3p, hsa-miR-320d, hsa-miR-4257, hsa-miR-590-3p, hsa-miR-301b-3p, hsa-miR-92b-3p, hsa-miR-6875-3p, hsa-miR-3916, hsa-miR-513c-3p,
hsa-miR-93-3p, hsa-miR-424-5p, hsa-miR-4420, hsa-miR-9-3p, hsa-miR-6745, hsa-miR-670-5p, hsa-miR-518c-5p, hsa-miR-4457, hsa-miR-500a-5p, hsa-miR-106b-5p, hsa-miR-4311, hsa-miR-3666, hsa-miR-378g, hsa-miR-18a-5p, hsa-miR-340-5p, hsa-miR-374a-5p, hsa-miR-548az-5p, hsa-miR-6736-3p, hsa-miR-1324, hsa-miR-93-5p, hsa-miR-26a-2-3p, hsa-miR-3120-3p, hsa-miR-6859-5p, hsa-miR-6779-5p, hsa-miR-548b-5p,
hsa-miR-5186, hsa-miR-6721-5p, hsa-miR-142-5p, hsa-miR-6756-3p, hsa-miR-3662, hsa-miR-924, hsa-miR-32-3p, hsa-miR-6848-3p, hsa-miR-548n, hsa-miR-6835-3p, hsa-miR-6131, hsa-miR-1184, hsa-miR-4649-3p, hsa-miR-548ap-5p, hsa-miR-4471, hsa-miR-7856-5p, hsa-miR-34c-3p, hsa-miR-6800-5p, hsa-miR-125b-5p, hsa-miR-548e-3p, hsa-miR-218-5p, hsa-miR-1-3p, hsa-miR-3185, hsa-miR-6854-5p, hsa-miR-149-5p,
hsa-miR-3606-3p, hsa-miR-326, hsa-miR-5001-5p, hsa-miR-6856-5p, hsa-miR-4529-5p, hsa-miR-3125, hsa-miR-320c, hsa-miR-3679-3p, hsa-miR-3529-3p, hsa-miR-588, hsa-miR-30e-5p, hsa-miR-1908-3p, hsa-miR-1252-5p, hsa-miR-548t-5p, hsa-miR-7160-5p, hsa-miR-92a-2-5p, hsa-miR-2467-3p, hsa-miR-127-5p, hsa-miR-5195-5p, hsa-miR-6833-3p, hsa-miR-26a-1-3p, hsa-miR-624-3p, hsa-miR-6086, hsa-miR-5197-3p, hsa-miR-519b-3p,
hsa-miR-362-5p, hsa-miR-1343-3p, hsa-miR-509-3-5p, hsa-miR-6764-3p, hsa-miR-6787-3p, hsa-miR-3178, hsa-miR-324-5p, hsa-miR-4760-5p, hsa-miR-124-3p, hsa-miR-877-5p, hsa-miR-3187-3p, hsa-miR-1976, hsa-miR-6722-3p, hsa-miR-3155b, hsa-miR-615-3p, hsa-miR-30b-3p, hsa-miR-548i, hsa-miR-3689a-3p, hsa-miR-330-5p, hsa-miR-6720-5p, hsa-miR-6876-5p, hsa-miR-126-3p, hsa-miR-766-5p, hsa-miR-877-3p, hsa-miR-196a-5p,
hsa-miR-1286, hsa-miR-1296-5p, hsa-miR-130a-3p, hsa-miR-187-5p, hsa-miR-4649-5p, hsa-miR-542-5p, hsa-miR-1292-5p, hsa-miR-873-5p, hsa-miR-548ay-5p, hsa-miR-130b-3p, hsa-miR-4786-3p, hsa-miR-887-5p, hsa-miR-526b-3p, hsa-miR-204-3p, hsa-miR-8059, hsa-miR-92a-3p, hsa-miR-6828-5p, hsa-miR-6766-5p, hsa-miR-193b-3p, hsa-miR-181b-2-3p, hsa-miR-4768-3p, hsa-miR-3691-3p, hsa-miR-4778-3p, hsa-miR-4518, hsa-miR-371b-5p,
hsa-miR-4307, hsa-miR-5787, hsa-miR-376c-3p, hsa-miR-1283, hsa-miR-4482-3p, hsa-miR-506-3p, hsa-miR-3127-3p, hsa-miR-320a-3p, hsa-miR-19b-3p, hsa-miR-4793-3p, hsa-miR-4736, hsa-miR-6806-3p, hsa-miR-4722-5p, hsa-miR-4495, hsa-miR-3155a, hsa-miR-6743-5p, hsa-miR-519c-3p, hsa-miR-4492, hsa-miR-376a-5p, hsa-miR-6499-3p, hsa-miR-6840-3p, hsa-miR-4732-3p, hsa-miR-4688, hsa-miR-3074-5p, hsa-miR-375-3p,
hsa-miR-4252, hsa-miR-4319, hsa-miR-548ab, hsa-miR-3689b-3p, hsa-miR-183-5p, hsa-miR-6887-3p, hsa-miR-567, hsa-miR-6845-5p, hsa-miR-296-5p, hsa-miR-4314, hsa-miR-4720-3p, hsa-miR-3934-3p, hsa-miR-329-3p, hsa-miR-3160-3p, hsa-miR-4508, hsa-miR-1303, hsa-miR-133b, hsa-miR-5002-5p, hsa-miR-6512-3p, hsa-miR-378a-5p, hsa-miR-665, hsa-miR-520g-5p, hsa-miR-17-5p, hsa-miR-6843-3p, hsa-miR-181b-3p,
hsa-miR-324-3p, hsa-miR-20a-5p, hsa-miR-4659b-3p, hsa-miR-6890-3p, hsa-miR-4691-5p, hsa-miR-548y, hsa-miR-619-5p, hsa-miR-6797-3p, hsa-miR-34b-3p, hsa-miR-16-5p, hsa-miR-6731-3p

microRNA set: negative regulation of mRNA splicing, via spliceosome (GO:0048025)
